Phenotype: increased level of cell cycle regulated gene mRNA during vegetative growth
Species: Schizosaccharomyces pombe
Database: PomBase single-locus phenotype annotations
Description: A cell phenotype observed in the vegetative growth phase of the life cycle in which the amount of one or more cell cycle-regulated mRNAs measured in a cell is higher than normal (i.e. higher than observed in wild-type cells). Cell cycle-regulated mRNAs are transcribed from genes whose level of transcription varies depending on cell cycle phase.
Identifier: FYPO:0005301
Synonyms: increased level of cell cycle regulated gene RNA during vegetative growth; increased level of cell cycle regulated gene transcripts during vegetative growth; increased level of cell cycle-regulated gene mRNA during vegetative growth
Parent terms: is a increased RNA level during vegetative growth

Genes whose perturbation gives this phenotype (6):
- sep1 (DNA-binding forkhead transcription factor Sep1): sep1+ (wild_type, Overexpression, transcript expression level) PMID:15195092
- atf1 (Atf-CREB family transcription factor Atf1): atf1+ (wild_type, Overexpression, transcript expression level) PMID:26697368
- yox1 (MBF complex corepressor Yox1): yox1delta (deletion, transcript expression level) PMID:19714215
- ace2 (DNA-binding transcription factor Ace2): ace2+ (wild_type, Overexpression, transcript expression level) PMID:15195092
- mid1 (anillin-related medial ring protein Mid1): mid1delta (deletion, transcript expression level) PMID:21098635
- clp1 (Cdc14 family protein phosphatase Clp1): clp1delta (deletion, transcript expression level) PMID:21098635
